Organism: Sus scrofa
Source: Gene Ontology annotations
Aspect: biological process
Evidence codes: IEA electronic annotation

Genes annotated directly (1):
- APOA5 (apolipoprotein A5): involved in, IEA

GO term: positive regulation of very-low-density lipoprotein particle remodeling
Any process that increases the rate, frequency or extent of very-low-density lipoprotein particle remodeling. Very-low-density lipoprotein particle remodeling is the acquisition, loss or modification of a protein or lipid within a very-low-density lipoprotein particle, including the hydrolysis of triglyceride by hepatic lipase or lipoprotein lipase and the subsequent loss of free fatty acid.
Identifier: GO:0010902
Synonyms: positive regulation of very-low-density lipoprotein particle remodelling; positive regulation of VLDL remodeling; positive regulation of VLDL remodelling
Parent terms: is a regulation of very-low-density lipoprotein particle remodeling; is a positive regulation of cellular component organization; is a positive regulation of multicellular organismal process
Regulates: positively regulates very-low-density lipoprotein particle remodeling
